# early endosome lumen

Organism: Homo sapiens
Source: miEAA, miRPathDB GO Cellular component mature

microRNAs (1):
hsa-miR-4804-3p
